FAM151B
Homo sapiens, Harmonizome dataset Pathway Commons Protein-Protein Interactions

family with sequence similarity 151, member B.  (NCBI Entrez Gene Database, 167555)

Link: http://www.ncbi.nlm.nih.gov/gene/167555
Set type: interacting protein
Association: protein-protein associations from low-throughput or high-throughput protein-protein interaction data
Measurement: association by data aggregation

Genes (176):
ERH, HNRNPAB, TSR1, RPL27A, HSPA8, RPS5, UBA52, RPS16, SMURF2, RPS9, EEF1A2, PGGT1B, RPL22, RPL18A, RPL10A, GTF3C3, USP11, MAMDC2, RPL32, H2BC21, RPS6, ANP32A, WWP1, EIF3F, DDX21,
HSPA1B, RPS27L, DAP3, EIF3I, NASP, PPP1CB, DYNLL1, POLR2C, ALYREF, DCAF1, RPL30, CAPZA1, AGO3, RACK1, RPS3, HNRNPU, MYL12A, USP7, RPL18, H1-2, ZRANB2, UBB, CAPZB, PPP1CC, UBE2O,
SMAD6, CHCHD2, ITCH, EIF3H, UBR5, SNRNP70, RPL23, HSPA6, TUBB4B, TUBB, DDX1, RPL31, H2AJ, EIF3CL, RPL7, EIF4EBP3, YBX3, TNRC6B, TRIM11, PABPC1, POLDIP2, DDX5, RPL10, RPL24, H1-3,
AGO1, RPS8, GPC4, RPL28, TMED9, SNRNP200, MRPL12, H2BC15, FAF1, RPL8, UBR4, MRPS35, THRAP3, DDA1, USP34, TCEAL1, CSNK2B, RPS15A, HNRNPA1, POLR2H, S100A8, RPS23, SUPT4H1, RPS4X, NQO2,
RPLP2, EIF3M, RPS2, NPM1, RPL27, RPL23A, SERBP1, EIF3A, RPLP0, HBA2, CSNK2A2, SART3, C1QBP, GTF2I, RPS12, ARNT, SNRPD1, RPS11, SET, NRF1, BYSL, KDM1A, RPS13, EWSR1, PPP1CA,
TMED10, SKIC8, RPL6, CMAS, TMED1, ANP32B, DDX3X, HNRNPA2B1, RPS19, WDR5, RPS14, RPL11, TUBA1A, HADHA, WWP2, CSNK2A1, RTRAF, HADHB, TICAM2, H4C6, RPL14, RPS25, SLC25A4, PRPF19, MRPL17,
XRCC6, NAP1L1, DHX57, TMED7, EIF3E, MRPS23, RPSA, OBSL1, TSLIG3A, RTCB, TMED2, BCLAF1, HNRNPM, FNTA, SKIC3, RPS20, RPL36, YBEY, YBX1, USP9X, PRPF8, MYH10, MRPS28, RPL29, MRPS22,
RPL4
